Organism: Homo sapiens
Source: Harmonizome dataset MiRTarBase microRNA Targets
Set type: microRNA
Association: target gene-microRNA associations from low-throughput or high-throughput microRNA targeting studies
Measurement: association by data aggregation

Genes (91):
- ABCG2 (ATP binding cassette subfamily G member 2 (JR blood group))
- ABT1 (activator of basal transcription 1)
- ADGRL1 (adhesion G protein-coupled receptor L1)
- ADNP (activity dependent neuroprotector homeobox)
- AEBP2 (AE binding protein 2)
- AGO1 (argonaute RISC component 1)
- ALDH1B1 (aldehyde dehydrogenase 1 family member B1)
- APP (amyloid beta precursor protein)
- ARHGEF25 (Rho guanine nucleotide exchange factor 25)
- ATRAID (all-trans retinoic acid induced differentiation factor)
- BACE1 (beta-secretase 1)
- BAZ2A (bromodomain adjacent to zinc finger domain 2A)
- BCOR (BCL6 corepressor)
- BSG (basigin (Ok blood group))
- BTBD10 (BTB domain containing 10)
- CBX4 (chromobox 4)
- CBX6 (chromobox 6)
- CD44 (CD44 molecule (IN blood group))
- CDC42EP1 (CDC42 effector protein 1)
- CEP164 (centrosomal protein 164)
- COPS3 (COP9 signalosome subunit 3)
- COPS6 (COP9 signalosome subunit 6)
- DCDC2 (doublecortin domain containing 2)
- DDX56 (DEAD-box helicase 56)
- DIAPH1 (diaphanous related formin 1)
- DNAJA3 (DnaJ heat shock protein family (Hsp40) member A3)
- EWSR1 (EWS RNA binding protein 1)
- EZR (ezrin)
- FGF3 (fibroblast growth factor 3)
- FKBP4 (FKBP prolyl isomerase 4)
- FKBP5 (FKBP prolyl isomerase 5)
- GCN1 (GCN1 activator of EIF2AK4)
- GDI2 (GDP dissociation inhibitor 2)
- GMEB2 (glucocorticoid modulatory element binding protein 2)
- GMPPB (GDP-mannose pyrophosphorylase B)
- H2AX (H2A.X variant histone)
- H4C15 (H4 clustered histone 15)
- H4C4 (H4 clustered histone 4)
- HIF1AN (hypoxia inducible factor 1 subunit alpha inhibitor)
- HMGB1 (high mobility group box 1)
- HNRNPF (heterogeneous nuclear ribonucleoprotein F)
- HNRNPK (heterogeneous nuclear ribonucleoprotein K)
- HNRNPL (heterogeneous nuclear ribonucleoprotein L)
- HSDL2 (hydroxysteroid dehydrogenase like 2)
- HSPA1B (heat shock protein family A (Hsp70) member 1B)
- IRAK1 (interleukin 1 receptor associated kinase 1)
- KATNB1 (katanin regulatory subunit B1)
- MAP4 (microtubule associated protein 4)
- MED13L (mediator complex subunit 13L)
- MKI67 (marker of proliferation Ki-67)
- MRFAP1 (Morf4 family associated protein 1)
- MT-ND6 (mitochondrially encoded NADH dehydrogenase 6)
- MTFP1 (mitochondrial fission process 1)
- NDUFA1 (NADH:ubiquinone oxidoreductase subunit A1)
- NUP214 (nucleoporin 214)
- OTUD5 (OTU deubiquitinase 5)
- PIKFYVE (phosphoinositide kinase, FYVE-type zinc finger containing)
- PKM (pyruvate kinase M1/2)
- POLR2I (RNA polymerase II subunit I)
- POM121 (POM121 transmembrane nucleoporin)
- PTPRJ (protein tyrosine phosphatase receptor type J)
- RALGAPB (Ral GTPase activating protein non-catalytic subunit beta)
- RCBTB1 (RCC1 and BTB domain containing protein 1)
- RNASEH2B (ribonuclease H2 subunit B)
- RPL36A (ribosomal protein L36a)
- RPL5 (ribosomal protein L5)
- RPS2 (ribosomal protein S2)
- RPS9 (ribosomal protein S9)
- RRP12 (ribosomal RNA processing 12 homolog)
- SCD (stearoyl-CoA desaturase)
- SERBP1 (SERPINE1 mRNA binding protein 1)
- SKA1 (spindle and kinetochore associated complex subunit 1)
- SLC25A40 (solute carrier family 25 member 40)
- SLC25A44 (solute carrier family 25 member 44)
- SLC7A1 (solute carrier family 7 member 1)
- SMARCE1 (SWI/SNF related BAF chromatin remodeling complex subunit E1)
- SMC1A (structural maintenance of chromosomes 1A)
- SNAPIN (SNAP associated protein)
- SNX12 (sorting nexin 12)
- SPEN (spen family transcriptional repressor)
- STT3A (STT3 oligosaccharyltransferase complex catalytic subunit A)
- SYNE3 (spectrin repeat containing nuclear envelope family member 3)
- SZRD1 (SUZ RNA binding domain containing 1)
- TCERG1 (transcription elongation regulator 1)
- TMEM33 (transmembrane protein 33)
- TYW3 (tRNA-yW synthesizing protein 3 homolog)
- UBE2O (ubiquitin conjugating enzyme E2 O)
- UBTF (upstream binding transcription factor)
- VPS28 (VPS28 subunit of ESCRT-I)
- VPS53 (VPS53 subunit of GARP complex)
- YWHAQ (tyrosine 3-monooxygenase/tryptophan 5-monooxygenase activation protein theta)

Set: hsa-miR-328-3p
Link: http://mirtarbase.mbc.nctu.edu.tw/php/detail.php?mirtid=MIRT006477
